# ZNF500 (zinc finger protein 500)

Organism: Homo sapiens
Source: ChEA3 tissue library, brain
Content: genes co-expressed with the factor in samples of this tissue

Co-expressed genes (300):
KCNK6, OR4D6, MRPS16P1, TMEM236, AMD1P4, CABP4, CATSPERB, TMEM105, GGT6, CTD-2525I3.8, SPN, IKZF3, MARCKSL1P2, RP11-307A17.2, RP11-342M3.2, CRX, TNFRSF9, UGT2A1, SLC25A45, LRRC74B, PTGIR, TCF23, MEFV, AC109486.1, HAMP,
SACK1F, F2RL3, ZNF506, NIBAN3, PDE6A, GCNT3, AP003068.18, COLEC11, TRIM73, SLC5A1, ADH4, CA5A, GSDMA, PKD1L2, KLRD1, EXPH5, PLIN5, NPFFR1, C5AR2, CNOT7, CCDC200, TRIM38, PTPN6, NCMAP, FBXO48,
MRLN, RNF125, GCSAML, HERC2P5, GALR1, DELEC1, RP11-528A10.2, HERC2P8, CYP1A2, CLCN3P1, SAG, FAM110D, PIGR, ZC3H11D, PINLYP, PLA2G2C, RP11-484L7.1, HCAR1, TRIM72, PRDM14, RP1-76C18.1, ZNF716, UVSSA, CPLX4, ZNF26,
RP11-551L14.4, SPATA31C1, RP1-296G17.3, LINC02898, LILRA2, RP11-10O17.1, REXO1L1P, ADGRE2, RP11-455G16.1, MORN3, CYP4F8, POLR2J3, SLC37A2, TMPRSS4, YWHAQP5, ORC6, RP5-1000K24.2, CLN3, RDH16, UGT1A1, ZNF793, ACOXL, MIXL1, FCN1, EFCAB3,
CTD-2343P13.1, CTC-463N11.1, ZBTB8B, PARP15, ATP1A4, CLEC4E, SLFN12L, LYL1, ZBTB25, PCDHB1, RENBP, ATP8B3, SPATA6L, ZYG11A, SIGLEC10, ZNF556, ZNF554, FRG1HP, KIR3DX1, HNRNPA1P54, PRRG4, ZNF713, ACSM2A, CCDC122, CCR4,
RP11-58E21.1, NANOG, FCAR, SLC19A3, MOCOS, NUGGC, ZNF665, SERPINA10, CTD-2206N4.4, CASP10, TMEM68, HSD17B2, IYD, TLCD2, HTN1, SH2D3A, KLRK1, ZNF431, TMEM213, ASZ1, GSG1, ZBTB8A, CFAP69, CSF3R, CNR2,
AC110926.4, ZNF383, WTIP, CASP14, TPH2, ZNF486, NLRP12, OLA1P3, KCNA7, MRPS17P1, C14orf180, AP006285.1, AP006285.2, GTF2IP7, PTBP2, ANKS4B, USHBP1, LDLRAD1, ZNF385C, BSND, SLC15A1, AL365202.1, SRGAP1, COX5BP3, ADGRF1,
ZC3H12D, AC005779.2, FAM221A, ZNF785, AC159540.14, PLA2G4D, RP11-169L17.3, MCOLN3, FER1L5, PCBD2, IDO2, TOPORS, GHR, OTUD6A, OPA3, SMIM7, ZNF738, ATP6V0D2, SLC30A2, RPA3, TMEM40, AC126544.4, CHST12, MR1, TRAPPC3L,
LRRC57, GRM6, EIF3EP2, G6PC1, FAM227A, CLLU1, OPRD1, RP1-217P22.2, CTC-281F24.3, RP11-568K15.1, NXNL2, RP11-151G12.2, TSPAN10, C16orf54, SHOX, GUSBP3, BBIP1, CYP3A5, AC156455.2, PNLIPRP1, CRACR2A, ACKR2, NECTIN4, C3orf86P, ANKLE1,
POTEC, ARSG, CATSPERG, LINC02210, ZBP1, CHST5, PDCD6IPP2, SCIN, SP100, BEND2, TMEM154, RP11-749H20.3, PCDHA4, MOGAT3, SNX29P2, SLC7A9, CLEC7A, OR7D2, MTHFD2P1, SPIB, ACOT11, GPR157, FUT2BP, RAMAC, KLHL6,
CTD-2521M24.4, DENND2C, KCP, NPIPA8, MYLK3, C6orf132, STMND1, KLF2P4, HNF4A, SEC14L6, SLC47A1, CCN5, ZNF969P, ANKRD22, GCM1, TM4SF20, PTPN7, SULT1C4, DDX18P1, CARD6, CTC-543D15.1, PDE11A, FFAR4, FYB2, ZNF492,
ZNF557, EPPIN, CCDC38, LIPG, DMBT1L1, CCL28, MDM4, HELB, SERF1A, RP11-646I6.3, MGAT4EP, CTC-359D24.3, RP11-809N15.3, SULT1C2, AC016712.1, SCUBE3, ZNF835, ACAP1, PCDHGA1, TAF8, FCRL2, WFDC1, CEACAM1, RP11-229P13.2, SLC11A1
